# ketosteroid monooxygenase activity

Organism: Bos taurus
Source: Gene Ontology annotations
Aspect: molecular function
Evidence codes: IBA biological aspect of ancestor

Catalysis of the reaction: O2 + NADPH + progesterone = H2O + NADP+ + testosterone acetate.

Genes annotated directly: enables, IBA (6):
- LOC506594 (prostaglandin F synthase 1-like)
- 20ALPHA-HSD (placental and ovary 20alpha hydroxysteroid dehydrogenase protein)
- AKR1C3
- AKR1D1 (aldo-keto reductase family 1 member D1)
- AKR1C4 (aldo-keto reductase family 1, member C4 (chlordecone reductase; 3-alpha hydroxysteroid dehydrogenase, type I; dihydrodiol dehydrogenase 4))
- LOC132342107 (dihydrodiol dehydrogenase 3-like)

Identifier: GO:0047086
Parent terms: is a oxidoreductase activity, acting on paired donors, with incorporation or reduction of molecular oxygen, NAD(P)H as one donor, and incorporation of one atom of oxygen
